Organism: Caenorhabditis elegans
Source: TargetScan Worm 6.2
Method: predicted from conserved seed matches in 3' UTRs; 8mer sites are usually the strongest, then 7mer-m8 and 7mer-A1

Predicted targets with a conserved site (37):
acl-12, act-2, adt-1, ain-1, aps-2, cah-3, cdh-7, ceh-18, copb-2, cpt-2, ddr-2, din-1, dmd-10, dpy-11, E04F6.10, F15B9.10, F26F12.3, F54D1.6, gpla-1, him-17, hsp-43, K11G9.5, let-60, lin-41, max-2,
plc-1, pld-1, pygo-1, rab-8, rga-6, rig-6, sax-3, scbp-2, tbcb-1, tom-1, txt-19, Y72A10A.1

microRNA family (representative): cel-miR-2212
